ZNF274 (zinc finger protein 274)
Homo sapiens, ChEA3 tissue library, other lower GI

Content: genes co-expressed with the factor in samples of this tissue

Co-expressed genes (300):
PGCKA1, FAM13A, ACOT11, PLEKHA7, PHLPP2, TRPV1, KIF13B, TMEM184A, RALGPS1, EPB41, SLC15A1, PSD4, TJP2, ARHGEF5, FUT2, F11R, EZR, PPFIBP2, INAVA, FADS6, DNHD1, BAIAP2L1, BCL2L14, KIAA1671, PNP,
RAB11FIP1, CATSPER2, HSH2D, CAMK2G, PDZD7, TTC22, DDX25, PTK2B, RIPK4, HNF1A, FLNB, ABAT, MST1R, ATP6V0A1, CLUHP3, EPS8L2, ABCC6, SPINT1, EFL1, IYD, IRF6, RBM47, ELF3, VIPR1, CORO2A,
DIAPH1, MYRFL, KCNB1, SIGLEC11, GUCY2C, ARHGAP27, TUBAL3, ZMYND15, MST1L, MROH7-TTC4, PPARA, ANKS4B, ESPN, ARHGEF16, SYP, EHD4, B3GNT7, DAB1, MAPKAPK5, PIPOX, SEMA6A, CDH1, TMCC3, AQP7, KLC4,
PRSS8, HKDC1, SLC6A20, DNASE1, BLNK, DDC, ENTPD8, P2RY4, CGN, TRIM40, C1orf115, SACK1E, GPR35, AP1G2, DSP, CCDC93, SDCBP2, SACK1G, GLYCTK, CERK, NPNT, ERBB3, MOGAT3, ELMO3, CYTH1,
PGPEP1, PPIP5K1, ARAP2, PLEKHM1P1, NR3C2, TEP1, MARVELD3, COBL, SAR1B, DNMBP, SLC2A9, MROH7, TMC5, GRAMD1B, ANKRD9, GATM, MAPK13, KRT8P39, TACC2, TMEM45B, GOLT1A, PLA2G12B, NEDD4L, ACACB, CAPN9,
RAB17, PTPRK, CYP4F12, EXOC3, CNKSR3, PHYKPL, HSD17B3, SLC16A10, IFNLR1, RAB3IP, DENND1C, USH1C, ADAP1, GLUD1, SLC6A19, ZXDC, DGKD, PRKAG2, SMLR1, PLEKHG6, NUMB, LGMN, SLC17A4, P2RY2, MYORG,
DOP1B, C1QTNF3-AMACR, MTTP, B3GNT3, RNF19B, AGAP1, STX3, BNIP5, CYP2B6, MYO7B, CHP2, CCRL2, RP13-104F24.3, NCOR1, SEMA4G, IRF5, PNPLA2, TNFSF10, CBLC, SOWAHA, CTNNA1, CLDN7, MST1, KCNK5, MUC3A,
LPIN2, PLEKHS1, SLC8B1, ENTPD5, DNAH1, ALS2CL, ZZEF1, ITGB4, MALRD1, ACBD5, TNFSF15, EXOC3L4, ELMO1, SLC19A3, AC007325.2, DGAT2, PRKCZ, SH3RF2, CARD10, MAPKBP1, ABCD4, NDUFS1, MAP7, PBLD, PLCH2,
GPD1, CERS2, IL22RA1, CLRN3, SLC28A1, RALGDS, MAN2A2, NR1I2, LGALS9C, MYO5B, HOOK2, KBTBD11, SLC44A4, RPS6KA1, INO80, IGSF9, LPAR5, MISP, GK, MYH14, MYO1A, MST1P2, SUSD6, DPYD, ANO9,
VIL1, APOA1, FOXN3, PSEN1, TMEM150B, SLC9A3, CELP, MYO15B, TNFRSF10A, ERICH4, SLC12A7, ABCC6P1, SPEN, EPHX2, P2RX4, TRIM31, DGKA, ACE, ALDH2, TMEM236, CYP2B7P, SMAD7, CYP3A5, ECHDC2, NGEF,
TNFRSF14, SEPHS2, DHRS11, CHKA, MOGAT2, NPAS2, CUL9, SLC5A9, NUAK2, GBA2, IL6R, NCMAP, NHERF1, GOLGA2P5, LMO7, AMN, TJP3, GPR160, GLS, MEP1A, MYO1D, SLC5A12, AGMO, SLC2A2, SIPA1L3,
CYP4F3, PKIB, MICAL3, CDHR2, UNC13B, PLEKHA6, BCAR3, MAFK, RFFL, C1orf116, PRKCH, KIFC3, CCDC85C, RP11-77K12.7, CDX1, RENBP, RBP2, CCDC180, GALNT6, PDGFA, TMT1B, PLAC8, ABR, GSDMB, MYO6
